MOB4 (Homo sapiens): relations recorded in curated interaction databases

MOB4 interacts with ABLIM1 (BioGRID) [PMID 37536630]; ACTN1 (BioGRID) [PMID 37536630]; ACTN4 (BioGRID) [PMID 37536630]; ACTR3 (BioGRID) [PMID 37536630]; AGA (IntAct/BioGRID) [PMID 26186194, 28514442, 33961781]; AMER1 (BioGRID) [PMID 37536630]; ARHGEF15 (IntAct/BioGRID) [PMID 16189514]; ARPC4 (BioGRID) [PMID 37536630]; ATF1 (BioGRID) [PMID 37536630]; ATG16L1 (BioGRID) [PMID 30196744]; B9D2 (IntAct/BioGRID) [PMID 26638075]; BARD1 (BioGRID) [PMID 22990118]; BRWD1 (BioGRID) [PMID 37536630]; CAB39 (IntAct/BioGRID) [PMID 17353931]; CAMK2G (IntAct/BioGRID) [PMID 32707033]; CASKIN2 (BioGRID) [PMID 37536630]; CCDC59 (IntAct/BioGRID) [PMID 17353931]; CCDC61 (BioGRID) [PMID 37536630]; CCDC85B (IntAct/BioGRID) [PMID 16189514]; CCDC88A (BioGRID) [PMID 37536630]; CCT2 (IntAct/BioGRID) [PMID 18782753]; CCT3 (IntAct/BioGRID) [PMID 18782753, 19156129]; CCT5 (IntAct/BioGRID) [PMID 18782753]; CCT6A (IntAct/BioGRID) [PMID 18782753]; CCT6B (IntAct) [PMID 18782753].
MOB4 interacts with CCT7 (IntAct/BioGRID) [PMID 18782753]; CCT8 (IntAct/BioGRID) [PMID 18782753]; CENPJ (IntAct/BioGRID) [PMID 26638075]; CEP128 (IntAct/BioGRID) [PMID 26638075]; CEP43 (IntAct/BioGRID) [PMID 26638075]; CEP44 (IntAct/BioGRID) [PMID 26638075]; CEP89 (IntAct/BioGRID) [PMID 26638075]; CFTR (IntAct) [PMID 29924966]; CRMP1 (IntAct/BioGRID) [PMID 16169070]; CTTNBP2 (IntAct/BioGRID) [PMID 18782753, 19156129, 37536630]; CTTNBP2NL (IntAct/BioGRID) [PMID 18782753, 19156129, 24255178, 37536630]; DDX39A (BioGRID) [PMID 26344197]; DDX39B (BioGRID) [PMID 26344197]; DLG5 (BioGRID) [PMID 37536630]; DYNLL1 (IntAct/BioGRID) [PMID 18782753, 19156129, 20360068, 33961781]; DYNLL2 (BioGRID) [PMID 33961781]; ECPAS (BioGRID) [PMID 22863883]; EGFR (IntAct/BioGRID) [PMID 20029029, 31980649]; EGLN2 (IntAct) [PMID 16169070]; ELK1 (IntAct) [PMID 16169070]; ENG (IntAct/BioGRID) [PMID 31540324]; ESR2 (BioGRID) [PMID 29509190]; FADD (IntAct/BioGRID) [PMID 16169070]; FBLN1 (IntAct) [PMID 16169070]; FGFR1OP2 (IntAct/BioGRID) [PMID 18782753, 19156129, 26496610, 37536630].
MOB4 interacts with FILIP1 (BioGRID) [PMID 33961781]; FUS (BioGRID) [PMID 37536630]; GDF9 (IntAct/BioGRID) [PMID 16169070]; GIPC1 (IntAct/BioGRID) [PMID 29467281]; GOLGA2 (IntAct/BioGRID) [PMID 29568061]; GOLGA8G (BioGRID) [PMID 33961781]; HDAC1 (BioGRID) [PMID 35831314]; HSPA1A (BioGRID) [PMID 33961781]; HSPA1B (BioGRID) [PMID 33961781]; HSPA7 (BioGRID) [PMID 33961781]; IQGAP1 (BioGRID) [PMID 37536630]; ISCA2 (BioGRID) [PMID 33961781]; KHDRBS1 (BioGRID) [PMID 37536630]; KIDINS220 (IntAct/BioGRID) [PMID 16169070]; LATS1 (BioGRID) [PMID 19739119]; LATS2 (BioGRID) [PMID 19739119]; LRIF1 (BioGRID) [PMID 16169070]; LRRC49 (BioGRID) [PMID 37536630]; LUC7L2 (BioGRID) [PMID 37536630]; MAP4K4 (BioGRID) [PMID 32640226]; MCC (IntAct/BioGRID) [PMID 17353931, 33961781]; MCM2 (IntAct/BioGRID) [PMID 16169070]; MED10 (IntAct/BioGRID) [PMID 16169070]; MED31 (IntAct/BioGRID) [PMID 16169070]; MINK1 (IntAct/BioGRID) [PMID 32640226, 32707033, 33961781].
MOB4 interacts with MYL12B (BioGRID) [PMID 37536630]; MYL6 (IntAct/BioGRID) [PMID 16169070]; MYO1B (BioGRID) [PMID 37536630]; MYO1C (BioGRID) [PMID 37536630]; MYO5A (BioGRID) [PMID 37536630]; MYO6 (BioGRID) [PMID 37536630]; MYO9B (IntAct) [PMID 16169070]; NAPA (BioGRID) [PMID 35831314]; NEK8 (IntAct/BioGRID) [PMID 26638075]; NHSL3 (BioGRID) [PMID 37536630]; NPHP1 (IntAct/BioGRID) [PMID 26638075]; PAICS (IntAct/BioGRID) [PMID 16169070]; PAXIP1 (BioGRID) [PMID 22990118]; PCM1 (IntAct/BioGRID) [PMID 26638075]; PDCD10 (IntAct/BioGRID) [PMID 18782753, 33961781]; PIP (BioGRID) [PMID 33961781]; PKN3 (IntAct/BioGRID) [PMID 27173435]; PLEKHM1 (IntAct/BioGRID) [PMID 16169070]; PPP2CA (IntAct/BioGRID) [PMID 18782753, 19156129, 26496610, 28330616, 33633399, 35831314]; PPP2CB (IntAct/BioGRID) [PMID 18782753, 19156129, 26186194, 26496610, 28514442, 33961781]; PPP2R1A (IntAct/BioGRID) [PMID 18782753, 19156129, 23443559, 26496610, 28330616, 33633399 and 3 more]; PPP2R1B (IntAct/BioGRID) [PMID 18782753]; PRDM14 (IntAct/BioGRID) [PMID 28514442, 33961781]; PRKN (BioGRID) [PMID 35256949]; PSMA5 (BioGRID) [PMID 34831298].
MOB4 interacts with PSMC5 (IntAct/BioGRID) [PMID 28514442, 33961781]; PTPRS (IntAct/BioGRID) [PMID 16169070]; RAB10 (BioGRID) [PMID 37536630]; RAB2A (BioGRID) [PMID 37536630]; RAB35 (BioGRID) [PMID 37536630]; RABEP2 (BioGRID) [PMID 33961781]; RAD50 (BioGRID) [PMID 37536630]; RAPGEF2 (IntAct/BioGRID) [PMID 20936779]; RASSF3 (IntAct/BioGRID) [PMID 24366813]; RB1CC1 (IntAct/BioGRID) [PMID 17353931]; RBX1 (BioGRID) [PMID 35831314]; RET (BioGRID) [PMID 26638075]; RHOA (BioGRID) [PMID 37536630]; RIF1 (IntAct) [PMID 16169070]; RMDN3 (BioGRID) [PMID 32877691]; RPGRIP1L (IntAct/BioGRID) [PMID 26638075]; S100A6 (BioGRID) [PMID 33961781]; SCMH1 (IntAct/BioGRID) [PMID 16169070]; SETDB1 (IntAct/BioGRID) [PMID 16169070]; SF3B1 (BioGRID) [PMID 26344197]; SFXN4 (BioGRID) [PMID 37536630]; SIKE1 (IntAct/BioGRID) [PMID 18782753, 19156129, 26496610, 33961781]; SLC39A7 (BioGRID) [PMID 37536630]; SLMAP (IntAct/BioGRID) [PMID 18782753, 19156129, 24255178, 24366813, 37536630]; SNAP29 (BioGRID) [PMID 33961781].
MOB4 interacts with SNX24 (IntAct/BioGRID) [PMID 28514442, 33961781]; SPINK2 (IntAct/BioGRID) [PMID 28514442, 33961781]; SPTAN1 (BioGRID) [PMID 35831314, 37536630]; SPTBN1 (BioGRID) [PMID 22863883, 37536630]; STK11 (IntAct) [PMID 16169070]; STK24 (IntAct/BioGRID) [PMID 17353931, 18782753, 23455922, 32707033]; STK25 (IntAct/BioGRID) [PMID 18782753, 23455922, 32707033, 37536630]; STK26 (IntAct/BioGRID) [PMID 18782753, 19156129, 23455922, 32707033]; STK3 (IntAct/BioGRID) [PMID 19797269, 24255178, 32707033]; STK4 (IntAct/BioGRID) [PMID 24255178]; STOML2 (BioGRID) [PMID 37536630]; STRIP1 (IntAct/BioGRID) [PMID 18782753, 19156129, 33633399, 33961781, 37536630]; STRIP2 (IntAct/BioGRID) [PMID 18782753, 19156129, 33961781, 37536630]; STRN (IntAct/BioGRID) [PMID 18782753, 19156129, 24255178, 24366813, 26344197, 26496610 and 3 more]; STRN3 (IntAct/BioGRID) [PMID 18782753, 19156129, 24255178, 24366813, 26344197, 26496610 and 3 more]; STRN4 (IntAct/BioGRID) [PMID 18782753, 19156129, 26344197, 37536630]; TAF6 (BioGRID) [PMID 35831314]; TCP1 (IntAct/BioGRID) [PMID 18782753]; THAP4 (IntAct) [PMID 16169070]; TIMM13 (IntAct/BioGRID) [PMID 17353931]; TIPARP (BioGRID) [PMID 35439318]; TMOD3 (BioGRID) [PMID 37536630]; TNFRSF1A (IntAct/BioGRID) [PMID 28514442, 33961781]; TNIK (IntAct/BioGRID) [PMID 32640226, 32707033]; TRAF3IP3 (IntAct/BioGRID) [PMID 18782753, 28514442, 33961781].
MOB4 interacts with TRIM67 (BioGRID) [PMID 36215168]; UBE2V2 (IntAct/BioGRID) [PMID 16169070]; UBR4 (BioGRID) [PMID 22863883]; UBR5 (BioGRID) [PMID 37536630]; VHL (IntAct/BioGRID) [PMID 17353931]; VPS33B (BioGRID) [PMID 37536630]; WDR1 (BioGRID) [PMID 37536630]; ZRANB1 (IntAct/BioGRID) [PMID 19615732, 33853758].
MOB4 is in a complex with PPP2CA (CORUM) [PMID 18782753]; PPP2R1A (CORUM) [PMID 18782753]; STRN (CORUM) [PMID 18782753].